Organism: Rattus norvegicus
Source: Gene Ontology annotations
Aspect: biological process
Evidence codes: IBA biological aspect of ancestor; IEA electronic annotation; ISO sequence orthology

Genes annotated directly (2):
- Jmjd4 (jumonji domain containing 4): involved in, IBA; IEA; ISO
- Eif5a2 (eukaryotic translation initiation factor 5A2): involved in, IEA

GO term: positive regulation of translational termination
Any process that activates or increases the frequency, rate or extent of translational termination.
Identifier: GO:0045905
Synonyms: up regulation of translational termination; up-regulation of translational termination; upregulation of translational termination
Parent terms: is a regulation of translational termination; is a positive regulation of protein-containing complex disassembly; is a positive regulation of translation
Regulates: positively regulates translational termination
